Organism: Homo sapiens
Source: Enrichr library DepMap CRISPR GeneDependency CellLines 2023
Set type: genes whose CRISPR knockout reduces the fitness of a cancer cell line
Resource: https://depmap.org/

Genes (292):
ACACA, ACD, ADCY3, ADRM1, ANG, ANKRD17, ANKRD49, ANKS6, ARF6, ARHGEF33, ARHGEF5, ARID2, ARL6IP6, ARMC5, ARTN, ASCC3, ATF7, ATP23, ATP5MG, BAP1, BOD1L1, BRAF, BRAT1, BRCA1, BRD2,
C16orf86, C1orf122, C3orf38, CACNB3, CBFB, CBLN4, CCDC137, CCDC74B, CCNF, CDIN1, CDK13, CDK6, CDKN2AIP, CENPX, CEP85, CFDP1, CHTF8, CIAO2A, CLCC1, CNOT11, CNOT2, COQ2, COX5B, CPAMD8, CRYGD,
CSDE1, CSH2, CTAGE9, CUL2, CYFIP1, DAXX, DDI2, DLD, DLST, DMRTB1, DNAJA1, DOLK, DSTN, DUSP10, DUSP4, EAF1, EGLN1, EHMT2, EIF3L, EIF5B, ELAVL1, ELOF1, ENO1, EP300, EXOC8,
F11R, FAAP24, FAM50A, FANCM, FASN, FBLIM1, FDFT1, FEM1B, FERMT2, FOXO3, FOXO3B, FRG2C, GAGE12H, GAS1, GLRX5, GMNN, GOLGA6L6, GOLGA8M, GOT2, GTF2H5, H3C11, H4C7, HAPLN2, HAPSTR1, HDGFL2,
HECTD1, HEXIM1, HNRNPA1, HNRNPA1L2, HNRNPA2B1, HNRNPR, HOXB3, HS1BP3, HSD17B12, HSF1, HSPA14, HUS1, ICE2, IGFN1, IGSF11, IMMT, INTS10, IREB2, IRF4, ITGAV, JAZF1, JMJD6, JPH4, KATNB1, KCTD5,
KEAP1, KGD4, KIF14, KIF18B, KIF20B, KLF16, KLHL11, KMT2D, KNTC1, KRAS, KRT33A, KRTAP9-6, KXD1, LCMT1, LIAS, LSM12, LYPD2, MAEA, MAP2K2, MAPK1, MCMBP, MDM2, MED13, MED23, MED24,
MEMO1, MEX3A, MIMS1, MITF, MSI2, MTMR6, NAA40, NASP, NDUFAF2, NFATC2, NFE2L1, NFE2L3, NFKBIE, NFYA, NGLY1, NIPBL, NISCH, NPB, NPEPPS, NR2C2AP, NRDC, OGA, OGFR, OLA1, OLFML3,
OR10A4, OR10G8, OR4C46, OR4D2, OR4K1, OR8A1, OR8I2, OTUD5, PAGR1, PAN2, PC, PCED1B, PDPR, PDS5A, PEA15, PGLS, PGP, PHF12, PIK3CB, PIWIL4, PNKP, POC1A, POLE3, POLR3D, PPCS,
PPIH, PPM1D, PPM1G, PPP2R2A, PRAMEF20, PROCR, PSMB11, PSME3, PSMG1, PTBP1, PTGER3, PTK2, PTTG1, QRICH1, RAC3, RANBP1, RASGRP2, RBM5, RBSN, REV1, RHBDF2, RHOA, RPP25L, RPRD1B, SAP130,
SCNM1, SDC1, SDHA, SINHCAF, SLC25A1, SLC38A2, SLC4A7, SLC60A1, SMS, SNAP29, SOCS3, SOX10, SOX9, SPACDR, SPMIP6, SQLE, SREK1, SSBP3, STAG2, STAMBP, SYNCRIP, TACC3, TAF1D, TAF3, TBX2,
TEDC2, TFG, TGFBRAP1, TIPRL, TJP1, TKT, TMSB10, TNNT2, TOX4, TRAPPC14, TRIP13, TSC1, TSC2, TXNRD1, UAP1, UBA5, UBA6, UBAP2L, UBB, UBE2O, UBE2S, UBR5, UFM1, USP1, USP38,
VCPIP1, VIPR2, VPS45, WAC, WDR26, WDR48, WDR73, XRCC4, YWHAG, ZBTB7A, ZEB2, ZFP36L2, ZMYND8, ZNF281, ZNF593, ZNRD2, ZW10

Set: C32
